PMC9691391-7945884.f3.pdf-39-ENSG00000278129 ZNF8
Homo sapiens, Enrichr library Rummagene transcription factors

Study: PMC9691391
Set type: gene sets mined from supplementary tables of open-access papers
Resource: https://rummagene.com/

Genes (50):
- AMMECR1 (AMMECR nuclear protein 1)
- ARMC6 (armadillo repeat containing 6)
- BAP1 (BRCA1 associated deubiquitinase 1)
- BTF3L4 (basic transcription factor 3 like 4)
- CENPH (centromere protein H)
- CLSTN3 (calsyntenin 3)
- DDAH1 (dimethylarginine dimethylaminohydrolase 1)
- EIF3A (eukaryotic translation initiation factor 3 subunit A)
- ENG (endoglin)
- EXOC1 (exocyst complex component 1)
- FAM135A (family with sequence similarity 135 member A)
- FBP1 (fructose-bisphosphatase 1)
- FUT1 (fucosyltransferase 1 (H blood group))
- GATA6 (GATA binding protein 6)
- GRIK4 (glutamate ionotropic receptor kainate type subunit 4)
- HMGN3 (high mobility group nucleosomal binding domain 3)
- HSD17B11 (hydroxysteroid 17-beta dehydrogenase 11)
- KCTD10 (potassium channel tetramerization domain containing 10)
- KIT (KIT proto-oncogene, receptor tyrosine kinase)
- KRABD5 (KRAB domain containing 5)
- LAS1L (LAS1 like ribosome biogenesis factor)
- LCLAT1 (lysocardiolipin acyltransferase 1)
- LSM14B (LSM family member 14B)
- MOXD1 (monooxygenase DBH like 1)
- MSL1 (MSL complex subunit 1)
- MTFMT (mitochondrial methionyl-tRNA formyltransferase)
- MYBL2 (MYB proto-oncogene like 2)
- PC (pyruvate carboxylase)
- PDK2 (pyruvate dehydrogenase kinase 2)
- PPP2CB (protein phosphatase 2 catalytic subunit beta)
- PRDX5 (peroxiredoxin 5)
- PRKAR2B (protein kinase cAMP-dependent type II regulatory subunit beta)
- PSMB1 (proteasome 20S subunit beta 1)
- PSMD10 (proteasome 26S subunit, non-ATPase 10)
- PTGES3 (prostaglandin E synthase 3)
- PYGL (glycogen phosphorylase L)
- RASSF3 (Ras association domain family member 3)
- RRAGD (Ras related GTP binding D)
- RTN1 (reticulon 1)
- SLC12A7 (solute carrier family 12 member 7)
- SOAT1 (sterol O-acyltransferase 1)
- SRSF2 (serine and arginine rich splicing factor 2)
- STIM2 (stromal interaction molecule 2)
- STRN (striatin)
- STT3A (STT3 oligosaccharyltransferase complex catalytic subunit A)
- TAF12 (TATA-box binding protein associated factor 12)
- TPRKB (TP53RK binding protein)
- TRAF3IP2 (TRAF3 interacting protein 2)
- UCP2 (uncoupling protein 2)
- WDFY2 (WD repeat and FYVE domain containing 2)
